prominosome
Caenorhabditis elegans, Gene Ontology annotations

An extracellular membrane-bounded vesicle that contains prominin proteins (in mouse Prom1/CD33 or Prom2) and are found in body fluids including ventricular fluid, saliva, urine and seminal fluid. In the ventricular fluid of the developing mouse brain two major classes of these particles have been observed (P2 particles of 500-1000 nm and P4 particles of 50-80 nm) which likely originate from microvilli, primary cilia and/or the midbody of neuroepithelial cells. The physiological role is not known.

Identifier: GO:0071914
Synonyms: prominin-containing extracellular membrane vesicle
Parent terms: is a extracellular vesicle
Aspect: cellular component
Evidence codes: IBA biological aspect of ancestor

Genes annotated directly (1):
- prmn-1 (PRoMiNin (5-transmembrane domain glycoprotein) homolog): is active in, IBA
